Gene set: imp3
Organism: Homo sapiens
Source: Harmonizome dataset GeneRIF Biological Term Annotations
Set type: biological term
Association: gene-biological term associations from literature-supported statements describing functions of genes
Measurement: association by literature curation
IMP3, U3 small nucleolar ribonucleoprotein. This gene encodes the human homolog of the yeast Imp3 protein. The protein localizes to the nucleoli and interacts with the U3 snoRNP complex. The protein contains an S4 domain. [provided by RefSeq, Jul 2008] (NCBI Entrez Gene Database, 55272)

Genes (25):
- ABCG2 (ATP binding cassette subfamily G member 2 (JR blood group))
- CA9 (carbonic anhydrase 9)
- CCND1 (cyclin D1)
- CCND3 (cyclin D3)
- CCNG1 (cyclin G1)
- CD44 (CD44 molecule (IN blood group))
- CDX2 (caudal type homeobox 2)
- ESR1 (estrogen receptor 1)
- IGF2 (insulin like growth factor 2)
- IGF2BP3 (insulin like growth factor 2 mRNA binding protein 3)
- IGFBP3 (insulin like growth factor binding protein 3)
- IMP3 (IMP U3 small nucleolar ribonucleoprotein 3)
- KDR (kinase insert domain receptor)
- MKI67 (marker of proliferation Ki-67)
- NAPSA (napsin A aspartic peptidase)
- NKX2-1 (NK2 homeobox 1)
- PCNA (proliferating cell nuclear antigen)
- PGR (progesterone receptor)
- PTEN (phosphatase and tensin homolog)
- S100P (S100 calcium binding protein P)
- SLC2A1 (solute carrier family 2 member 1)
- TFF3 (trefoil factor 3)
- TP53 (tumor protein p53)
- TTF1 (transcription termination factor 1)
- VHL (von Hippel-Lindau tumor suppressor)
